# CORPUS CALLOSUM, AGENESIS OF, WITH FACIAL ANOMALIES AND CEREBELLAR ATAXIA

Organism: Rattus norvegicus
Source: Rat Genome Database disease ontology annotations
Evidence codes: ISO sequence orthology

Genes annotated directly (1):
- Frmd4a (FERM domain containing 4A): ISO from OMIM; ISO from ClinVar PMID:25741868

Identifier: DOID:9006921
Synonyms: agenesis of the corpus callosum with facial anomalies and cerebellar ataxia; BIRK-FLUSSER SYNDROME; CCAFCA; FINE-FLUSSER SYNDROME; FRMD4A-RELATED CONDITION; SEVERE INTELLECTUAL DISABILITY-CORPUS CALLOSUM AGENESIS-FACIAL DYSMORPHISM-CEREBELLAR ATAXIA SYNDROME
Parent terms: is a cerebellar ataxia; is a Agenesis of Corpus Callosum; is a Craniofacial Abnormalities
